# inosine catabolic process

Organism: Xenopus tropicalis
Source: Gene Ontology annotations
Aspect: biological process
Evidence codes: IBA biological aspect of ancestor

The chemical reactions and pathways resulting in the breakdown of inosine, hypoxanthine riboside, a nucleoside found free but not in combination in nucleic acids except in the anticodons of some tRNAs.

Genes annotated directly (1):
- pnp (purine nucleoside phosphorylase): involved in, IBA

Identifier: GO:0006148
Synonyms: inosine breakdown; inosine catabolism; inosine degradation
Parent terms: is a inosine metabolic process; is a purine ribonucleoside catabolic process
